Gene list: LN443
Species: Homo sapiens
Database: Harmonizome dataset CCLE Cell Line Gene CNV Profiles
Description: Human glioblastoma cell line. (BRENDA Tissue and Enzyme Source Ontology, BTO_0004449)
Set type: cell line
Association: gene-cell line associations by copy number variation of gene across cell lines
Measurement: copy number variation by microarray

High copy number (485):
CACNG3, APOL3, ISX, APOL5, ERH, SLC39A9, GALNT16, DCAF5, ACTN1, ZFP36L1, APOL6, APOL4, HMGXB4, MIR3909, TOM1, PLEKHH1, ZFYVE26, RDH12, PIGH, ARG2, RDH11, VTI1B, APOL2, RASD2, MB,
RBFOX2, EXD2, PLEKHD1, LRRTM1, APOL1, HMOX1, RAD51B, MIR4767, MIR4264, MCM5, VCX3A, MIR4770, NLGN1, TRIM43B, PUDP, MRGPRX1, CTNNA2, TSHZ3, NLGN4X, APELA, GADD45B, LMNB2, TIMM13, STS, TMPRSS9,
SPPL2B, AKAP13, ROCK1, SORBS1, ENTPD1, MIR1233-1, MIR1233-2, ALDH18A1, TCTN3, CES1P1, LOC389906, ENTPD1-AS1, TYRP1, LINC00583, ARSL, LURAP1L, FSHB, MPDZ, RTTN, ARSD, ARSH, MXRA5, LINC01546, PRKX, LOC100505776,
SOCS6, MIR610, KIF18A, ARL14EP, LINC01235, ZNF410, ENTPD5, ARSF, FAM161B, LINC02914, BDNF, PTGR2, KCNA4, CHGA, GOLGA5, MIR4505, GYG2, ALDH6A1, BBOF1, NDE1, LGMN, MIR4709, NPC2, ISCA2, SYNDIG1L,
ABCD4, SYNE3, MOAP1, LYSET, SNHG10, SCARNA13, GLRX5, VRTN, KIF26A, MIR203A, ASPG, MIR203B, VSX2, DCDC1, MPPED2, PROX2, DLST, RPS6KL1, MOK, WDR20, ZNF839, KDR, PNMA1, ATP5MJ, TDRD9,
RD3L, GON7, PPP1R13B-DT, UBR7, COX8C, BTBD7, TUNAR, TCL6, TCL1B, TCL1A, SLC24A4, ITPK1-AS1, LINC01550, LIN7C, MUC15, BDNF-AS, PRIMA1, NDUFB1, CPSF2, FCF1, AREL1, TPSG1, CACNA1H, PTPN5, ATXN3,
HSP90AA1, MIR1247, DIO3, DIO3OS, LNX1-AS1, LNX1-AS2, RIOX1, AMN, SLC10A1, FOXN3, TPSB2, TPSAB1, BAIAP3, GNPTG, TSR3, UBE2I, TPSD1, SNORA79, YLPM1, ACOT6, C1QTNF8, CINP, CCDC177, GSC, CCDC34,
LGR4, RIN3, GSKIP, ATG2B, C14orf132, BDKRB2, BDKRB1, SLC5A12, LTBP2, SEL1L, FOXN3-AS1, DEGS2, EVL, PGF, MLH3, ZC2HC1C, EIF2B2, TMEM86A, SSTR5, SSTR5-AS1, ITPK1, METTL15, TMEM202, FOXN3-AS2, ZFYVE1,
DCAF4, TTC9, ADAM20P1, ADAM20, MED6, ADAM21, SYNJ2BP, MIR3173, DICER1, MAP3K9, OR5P3, VRK1, RBM25, CRAMP1, RIC3, LNX1, LMO1, TRAF3, SOX8, LMF1, LINC00239, GTF2A1, UNKL, LOC100289511, SUSD6,
SRSF5, COX16, ADAM21P1, SYNJ2BP-COX16, SERPINA6, PPP4R4, SERPINA10, IFI27L2, IFI27L1, IFI27, PPP2R5C, GSTZ1, DDX24, OTUB2, SLC8A3, NOXRED1, TMED8, SMOC1, ACOT4, PAPLN, TUB, EIF3F, NLRP10, OR10A6, PSEN1,
OR10A3, SERPINA3, SERPINA5, SERPINA4, SERPINA13P, BEGAIN, WDR25, LINC00523, DLK1, SNORD113-2, SNORD113-1, MEG8, SLC25A47, SNORD114-28, MIR495, MIR493, MIR323A, MIR539, SNORD114-30, SNORD114-25, MIR654, SNORD114-7, SNORD114-24, SNORD114-19, MIR2392,
SNORD114-14, SNORD114-31, SNORD114-18, SNORD114-6, MIR431, SNORD114-5, SNORD114-29, SNORD114-15, MIR299, SNORD114-4, MIR136, MIR381, MIR380, SNORD114-16, SNORD114-17, MIR300, SNORD113-9, SNORD114-13, SNORD114-12, SNORD114-20, SNORD114-11, MIR433, SNORD114-10, SNORD114-1, MIR494,
MIR411, MIR1185-1, MIR379, MIR543, SNORD113-7, MIR758, MIR337, MIR376B, MIR376C, SNORD114-8, MIR432, MIR1197, MIR329-1, MIR487B, MIR329-2, MIR1193, RTL1, SNORD114-9, SNORD113-6, MIR127, SNORD113-5, SNORD114-2, SNORD114-26, MIR376A2, SNORD114-3,
MIR665, SNORD114-27, MIR1185-2, SNORD114-21, SNORD114-22, MIR376A1, SNORD114-23, SNORD113-4, MIR889, SLC25A29, WARS1, MIR345, MIR770, MEG3, YY1, OR5E1P, MIR655, MIR487A, MIR377, MIR323B, MEG9, MIR382, MIR412, MIR154, MIR485,
MIR656, MIR541, MIR496, MIR668, MIR369, MIR134, MIR409, MIR410, DNAL1, ARIH1, COQ6, CDC42BPB, ANKRD9, MIR4309, CCDC197, ASB2, SETD3, RNU6-35P, BBOX1, MIDEAS, ZDHHC22, CIPC, TECPR2, ZFYVE21, FAM181A-AS1,
FAM181A, CCNK, XRCC3, CCDC85C, ERG28, SPTY2D1, MISFA, UEVLD, PPP1R13B, TSG101, IGSF22, LDHAL6A, ACYP1, DICER1-AS1, TGFB3, CEP128, CATSPERB, GPATCH2L, IFT43, PPP4R3A, BATF, IRF2BPL, RCOR1, PCNX1, LOC283299,
TPH1, VIPAS39, TMEM204, ISM2, AHSA1, TRIP11, CLMN, SPATA7, MARK3, LOC145474, SNORD56B, DIO2, OR6A2, TIMM10B, ARFIP2, OR2AG1, OR2AG2, OR2D2, OR10A4, OR10A2, ADCK1, SLIRP, DCHS1, GVINP1, TPP1,
RRP8, DNHD1, ILK, TAF10, RBMXL2, ZNF214, MIR3177, OR10A5, SLIRP-OT1, NLRP14, JPT2, DIO2-AS1, OR2D3, UQCC4, NGB, POMT2, MIR1260A, ESRRB, FAM234A, ARHGDIG, RGS11, PAPOLA, ANGEL1, VASH1, SAMD15,
TRMT61A, CKB, NUMB, SNORA28, EIF5, TMEM63C, BAG5, ALKBH1, KCNK10, DPF3, FIBIN, LRRC74A, AK7, LDHC, MRPL17, KCNC1, LINC01148, EFCAB11, MYOD1, KLC1, HPS5, ANTKMT, CIAO3, HAGHL, METRN,
CCDC78, TDP1, SAA3P, MRGPRX3, SAA1, HHIPL1, KIT, LINC00605, TNFAIP2, EXOC3L4

Low copy number (544):
PTGFR, KRABD4, NBDY, NDUFA12, AFTPH, WFDC8, SRC, PCDH18, LINC00616, SLC7A11-AS1, NOCT, ELMOD2, UCP1, CLGN, NSMCE2, OBSCN, GTF2H2, LOC647859, MGARP, NDUFC1, SETD7, SLC7A11, SCOC, SCOC-AS1, TBC1D9,
MAP2K1, NAIP, GUSBP9, RAB33B, ELF2, SEMA3D, TBXAS1, C2orf80, MAN1A2, VTCN1, TRIM45, TTF2, MIR942, LINC00499, SEMA3E, LINC00639, SEMA3A, MAP2K3, PTGFRN, SCGB2A2, SPAG17, WDR3, GDAP2, TENT5C, KIR2DL4,
CD101, SH3BGRL2, PKNOX2, MGAT5, MAML3, PCDHA11, SLC25A24, DLGAP1, CLEC18C, LCE2D, LCE3A, PCDHA10, LCE4A, LCE2A, LCE1F, KPRP, PCDHA9, PCDHA8, PCDHA3, PCDHA4, PCDHA2, PCDHA6, PCDHA5, PCDHA7, PCDHA1,
UBQLN2, ZXDB, SPIN2A, MIR554, CGN, ZNF687, PI4KB, RFX5, TNFAIP8L2-SCNM1, SEMA6C, TIPE2, VPS72, SCNM1, LYSMD1, TMOD4, PSMD4, PIP5K1A, FOXR2, MAGEH1, MIR4536-1, USP51, PAGE3, PAGE5, PAGE2, VCF2,
ALAS2, CHST11, LCE2B, ZXDA, RPL34-DT, H3C13, SELENBP1, ZNF438, POGZ, LCE2C, COL4A2, SV2A, H2BC21, BOLA1, H2AC20, H2AC21, MTMR11, OTUD7B, SF3B4, S100A10, RPTN, TCHHL1, S100A11, UQCRBP1, RRAGB,
PAGE2B, PLEKHO1, PFKFB1, TRO, SNORA11, FCGR1A, PRPF3, SPIN2B, LINGO4, MCL1, ECM1, MIR4257, ADAMTSL4, FALEC, OAZ3, CELF3, RIIAD1, TARS2, THEM5, THEM4, LOC100132111, C2CD4D, CIART, CTSS, ENSA,
CTSK, GOLPH3L, KIR3DL1, C1orf54, ANXA9, CDC42SE1, MLLT11, BNIPL, C1orf56, MINDY1, CA14, APH1A, ANP32E, GABPB2, SLC39A1, RAB13, JTB, RPS27, CRTC2, CREB3L4, KLF8, TCHH, FLG, TUFT1, LTAP1,
MTRNR2L10, CFAP141, MIR190B, ITIH6, MAGED2, APEX2, RPRD2, MRPL9, SPIN3, KPLCE, S100A5, S100A6, CHTOP, S100A14, S100A13, S100A16, S100A1, GNL3L, NPR1, ILF2, S100A3, S100A2, S100A4, CERS2, CD1C,
CD1A, HORMAD1, PSMB4, LOC646268, DENND4B, GATAD2B, SLC27A3, HRNR, CRNN, FLG2, HAX1, VPS45, CYCSP52, ETV3, TPM3, ETV3L, INSRR, SH2D2A, CRABP2, METTL25B, MRPL24, ISG20L2, FAAH2, HDGF, PRCC,
IL6R, TDRKH, FCRL4, SPRR2F, SPRR2G, SPRR2C, H2BC20P, LELP1, PRR9, S100A7P3, S100A7, S100A7A, S100A8, FGD1, TSR2, SETDB1, OR10K2, S100A12, LORICRIN, CD1B, PGLYRP3, PGLYRP4, PRUNE1, LCE5A, CRCT1,
SPRR3, SPRR4, SPRR1A, UBAP2L, ATP8B2, AQP10, WNK3, MIR765, LRRC71, FCRL1, FCRL2, FCRL3, CD5L, LCE6A, SMCP, IVL, NUP210L, USP11, NDUFB11, RBM10, CDK16, UBA1, INE1, ARHGEF11, LCE1B,
LCE1A, MRPS21, NES, BCAN, NAA15, SNX27, FCRL5, SPRR2D, SPRR1B, SPRR2E, SPRR2A, SPRR2B, OR6K6, OR6N1, OR6K2, SNAPIN, OR6N2, OR10T2, OR10K1, OR10R2, OR10Z1, OR10X1, OR6P1, CD1E, CD1D,
MIR9-1HG, MIR9-1, SSX5, FAM120C, BGLAP, RORC, TTC24, NAXE, GPATCH4, SNORA11C, ARAF, CFP, NTRK1, PEAR1, HAPLN2, ECEL1, OR6K3, RHBG, MNDA, TSACC, PAQR6, SMG5, VHLL, GLMP, TMEM79,
HJURP, MSL3B, EBP, PORCN, FTSJ1, SLC38A5, SSX3, SMC1A, HUWE1, RIBC1, MIR98, MIRLET7F2, HSD17B10, TSPYL2, GPR173, GSPT2, MAGED1, NEU2, PMF1-BGLAP, PMF1, MEF2D, MIR4769, SYN1, JADE3, ZNF41,
ZNF182, LINC01545, ZNF157, ELK1, RGN, TIMP1, CHRNB2, IQGAP3, MIR5001, EIF4E2, CHRNG, CHRND, TIGD1, SNORC, ALPI, EFHD1, RGS4, SPTA1, RGS5, SPP2, CCT3, KDM4C, MIR557, GAGE12H, GAGE1,
GAGE12D, GAGE12C, CCDC22, GAGE6, GAGE12E, GAGE12B, GAGE12G, GAGE5, GAGE13, GAGE2E, GAGE8, GAGE2A, GAGE12I, GAGE4, FOXP3, GAGE12F, GAGE7, GAGE12J, PPP1R3F, GAGE2C, GAGE2B, GAGE2D, SNHG18, SNORD123, TAS2R1,
LOC100286922, CREG1, RBM3, TBC1D25, WDR13, CACNA1F, KRTCAP2, XAGE3, XAGE5, SPANXN5, SSX7, MUC1, MIR92B, THBS3, SCARNA5, SAG, SCARNA6, MTX1, TRIM46, SHE, UBE2Q1, RP2, ZNF674-AS1, UXT-AS1, UXT,
ZNF674, CXXC1P1, MPC2, TDRD10, SFT2D2, ANKRD36BP1, TIPRL, PMVK, CKS1B, MIR4258, PYGO2, SHC1, PBXIP1, ADAM15, EFNA3, DCST1, LOC100505666, ZBTB7B, EFNA4, SDHC, CFAP126, MPZ, CCDC190, DCST2, KCNJ13,
GIGYF2, NUF2, HSD17B7, MIR556, C1orf226, SPATA46, UHMK1, DUSP12, FCRLB, MIR4654, XCL2, LOC100505918, XCL1, CCNB3, MAEL, POGK, TADA1, ARL4C, ILDR2, TBC1D3B, UGT1A1, LCE3E, SSX1, SUV39H1, WAS,
GLOD5, GPKOW, GATA1, PQBP1, PLP2, MAGIX, PCSK1N, ERAS, SLC35A2, PIM2, PRICKLE3, TIMM17B, WDR45, SYP, KDM5C, SSX8P, USP40, ATG16L1, DNAJB3P, MARCHF6, CCT5, CMBL, NBPF10, EFNA1, PYHIN1,
RPL31P11, FCRLA, AIM2, CHST7, SLC25A44, SEMA4A, IFI16, ADAR, ADCY10, LENEP, FLAD1, PPOX, PFDN2, TSTD1, B4GALT3, UFC1, ARHGAP30, DEDD, NIT1, KLHDC9, NECTIN4, USF1, USP21, NR1I3, FCER1G,
NDUFS2, MIR5187, ADAMTS4, APOA2, TOMM40L, PCP4L1, RCSD1, SSR2, RUSC1-AS1, RUSC1, LOC100505795, OR10J1, ENTREP3, CLK2, SCAMP3, SH2D1B, FDPS, TBX19, OR10J3
